Disease: Myasthenia Gravis, Ocular
Species: Homo sapiens
Database: DisGeNET, all sources
UMLS: C0751340
Class: Disease or Syndrome

Score 0.3 or more (6):
- HLA-B (major histocompatibility complex, class I, B)
- FAS (Fas cell surface death receptor)
- CFB (complement factor B)
- HLA-DPB1 (major histocompatibility complex, class II, DP beta 1)
- MUSK (muscle associated receptor tyrosine kinase)
- POMC (proopiomelanocortin)

Score below 0.1, mostly text-mined (11):
- OMG (oligodendrocyte myelin glycoprotein)
- HLA-DQA1 (major histocompatibility complex, class II, DQ alpha 1)
- ACHE (acetylcholinesterase (Yt blood group))
- HLA-A (major histocompatibility complex, class I, A)
- HLA-DRB1 (major histocompatibility complex, class II, DR beta 1)
- TNF (tumor necrosis factor)
- RBM19 (RNA binding motif protein 19)
- MBD5 (methyl-CpG binding domain protein 5)
- RBM45 (RNA binding motif protein 45)
- MIR150 (microRNA 150)
- MIR30E (microRNA 30e)
